Organism: Homo sapiens
Source: miEAA, GO Annotations mature

microRNAs (1):
- hsa-miR-125b-5p

microRNA set: positive regulation of glial cell proliferation (GO:0060252)
